Organism: Homo sapiens
Source: Harmonizome dataset GeneSigDB Published Gene Signatures
Set type: PubMedID
Association: gene-PubMedID associations by PubMedID of publication reporting gene signature
Measurement: association by data aggregation

Genes (38):
TAF3, CARS2, PSTK, ATE1, BUB3, TACC2, USP6NL, ZFAND1, HACL2, GRTP1, PCID2, CUL4A, SIPA1L2, ANKRD10, CUZD1, CDC16, SYDE1, SNX16, TUBGCP3, FGFR2, IMPA1, PKN1, GIPC1, RAB20, ACADSB,
SLC9D1, DCUN1D2, ATP5F1C, NSMCE4A, IKZF5, DNAJB1, NOTCH3, ATP11A, UPF3A, ARHGEF7, NDUFB7, PLEKHA1, BRD4

Gene set: 20101236-Table2
Study: PMID:20101236
Link: http://genesigdb.org/genesigdb/signaturedetail.jsp?signatureId=20101236-Table2
